CBC702 (PALLD)
Homo sapiens, Harmonizome dataset NURSA Protein Complexes

Set type: protein complex
Association: protein-protein complex associations by identification of protein in complex recovered using IP-MS
Measurement: protein complex by immuno-precipitation followed by mass spectrometry

Genes (76):
- ABCF2 (ATP binding cassette subfamily F member 2)
- ACAP2 (ArfGAP with coiled-coil, ankyrin repeat and PH domains 2)
- ACTB (actin beta)
- ACTC1 (actin alpha cardiac muscle 1)
- ANAPC1 (anaphase promoting complex subunit 1)
- ANAPC2 (anaphase promoting complex subunit 2)
- ANAPC4 (anaphase promoting complex subunit 4)
- ANAPC5 (anaphase promoting complex subunit 5)
- ANAPC7 (anaphase promoting complex subunit 7)
- C4B (complement C4B (Chido/Rodgers blood group))
- CDC16 (cell division cycle 16)
- CDC23 (cell division cycle 23)
- CDC27 (cell division cycle 27)
- CEP170 (centrosomal protein 170)
- CLASP2 (cytoplasmic linker associated protein 2)
- CLPP (caseinolytic mitochondrial matrix peptidase proteolytic subunit)
- CLTC (clathrin heavy chain)
- CSE1L (chromosome segregation 1 like)
- DCD (dermcidin)
- DDX3X (DEAD-box helicase 3 X-linked)
- DDX3Y (DEAD-box helicase 3 Y-linked)
- DIAPH1 (diaphanous related formin 1)
- EEF1A1 (eukaryotic translation elongation factor 1 alpha 1)
- EEF1A2 (eukaryotic translation elongation factor 1 alpha 2)
- EEF1D (eukaryotic translation elongation factor 1 delta)
- EIF4A2 (eukaryotic translation initiation factor 4A2)
- EIF4A3 (eukaryotic translation initiation factor 4A3)
- EPRS1 (glutamyl-prolyl-tRNA synthetase 1)
- H2AC14 (H2A clustered histone 14)
- H2AZ2 (H2A.Z variant histone 2)
- HDLBP (high density lipoprotein binding protein)
- HNRNPU (heterogeneous nuclear ribonucleoprotein U)
- HSP90AA1 (heat shock protein 90 alpha family class A member 1)
- HSP90AB1 (heat shock protein 90 alpha family class B member 1)
- HSP90B1 (heat shock protein 90 beta family member 1)
- HSPA1A (heat shock protein family A (Hsp70) member 1A)
- HSPA1B (heat shock protein family A (Hsp70) member 1B)
- HSPA5 (heat shock protein family A (Hsp70) member 5)
- HSPA6 (heat shock protein family A (Hsp70) member 6)
- HSPA8 (heat shock protein family A (Hsp70) member 8)
- HSPB1 (heat shock protein family B (small) member 1)
- IARS1 (isoleucyl-tRNA synthetase 1)
- IPO5 (importin 5)
- IPO9 (importin 9)
- IQGAP1 (IQ motif containing GTPase activating protein 1)
- KARS1 (lysyl-tRNA synthetase 1)
- KIF11 (kinesin family member 11)
- LARS1 (leucyl-tRNA synthetase 1)
- MARS1 (methionyl-tRNA synthetase 1)
- NDRG1 (N-myc downstream regulated 1)
- NRBP1 (nuclear receptor binding protein 1)
- PACS1 (phosphofurin acidic cluster sorting protein 1)
- PCBP1 (poly(rC) binding protein 1)
- PLIN3 (perilipin 3)
- PRDX2 (peroxiredoxin 2)
- RARS1 (arginyl-tRNA synthetase 1)
- RPLP0 (ribosomal protein lateral stalk subunit P0)
- RPS27A (ribosomal protein S27a)
- RUVBL1 (RuvB like AAA ATPase 1)
- S100A9 (S100 calcium binding protein A9)
- SEPTIN9 (septin 9)
- SH3RF1 (SH3 domain containing ring finger 1)
- SMC2 (structural maintenance of chromosomes 2)
- SPAG5 (sperm associated antigen 5)
- SYNE2 (spectrin repeat containing nuclear envelope protein 2)
- TK1 (thymidine kinase 1)
- TRIM21 (tripartite motif containing 21)
- TRIP13 (thyroid hormone receptor interactor 13)
- TSC22D4 (TSC22 domain family member 4)
- TUBA1B (tubulin alpha 1b)
- TUBA1C (tubulin alpha 1c)
- TUBA3E (tubulin alpha 3e)
- TUBB (tubulin beta class I)
- TUBB4B (tubulin beta 4B class IVb)
- VARS1 (valyl-tRNA synthetase 1)
- VIM (vimentin)
